detection of virus
Sus scrofa, Gene Ontology annotations

The series of events in which a stimulus from a virus is received and converted into a molecular signal.

Identifier: GO:0009597
Parent terms: is a response to virus
Aspect: biological process
Evidence codes: IBA biological aspect of ancestor; IEA electronic annotation

Genes annotated directly (2):
- RIGI (RNA sensor RIG-I): involved in, IEA
- ZCCHC3 (zinc finger CCHC-type containing 3): involved in, IBA; IEA
